abnormal craniofacial skeleton
Xenopus laevis, Xenbase phenotype annotations

Abnormality of craniofacial skeleton.

Identifier: XPO:0100461
Synonyms: abnormality of craniofacial skeleton

Genes whose perturbation gives this phenotype (1):
- kmt2d.L (lysine methyltransferase 2D L homeolog): morpholino injection PMID:31813957
